GO term: mitochondrial ADP transmembrane transport
Species: Sus scrofa
Database: Gene Ontology annotations
Description: The process in which ADP is transported across a mitochondrial membrane, into or out of the mitochondrion.
Identifier: GO:0140021
Parent terms: is a ADP transport; is a purine-containing compound transmembrane transport; is a nucleotide transmembrane transport
Aspect: biological process
Evidence codes: IEA electronic annotation

Genes annotated directly: involved in, IEA (5):
SLC25A31, SLC25A4, SLC25A41, SLC25A5, SLC25A6
